# developmental and epileptic encephalopathy 48

Organism: Homo sapiens
Source: Rat Genome Database disease ontology annotations
Evidence codes: IAGP association of genotype and phenotype

A developmental and epileptic encephalopathy characterized by seizure onset before 1 year of age, global developmental delay, intellectual disability, absent speech, and minimal or absent motor development that has material basis in homozygous or compound heterozygous mutation in the AP3B2 gene on chromosome 15q25.

Genes annotated directly (1):
- AP3B2 (adaptor related protein complex 3 subunit beta 2): IAGP from ClinVar; IAGP from OMIM; IAGP from ClinVar PMID:25741868

Identifier: DOID:0080448
Synonyms: AP3B2-RELATED CONDITION; DEE48; early infantile epileptic encephalopathy 48; EIEE48
Parent terms: is a early infantile epileptic encephalopathy; is a autosomal recessive disease; is a developmental and epileptic encephalopathy
